Organism: Canis lupus familiaris
Source: Gene Ontology annotations
Aspect: biological process
Evidence codes: IBA biological aspect of ancestor; IEA electronic annotation

Genes annotated directly (2):
- BBIP1 (BBSome interacting protein 1): involved in, IBA; IEA
- ARL13B (ADP ribosylation factor like GTPase 13B): involved in, IBA; IEA

GO term: receptor localization to non-motile cilium
A process in which a receptor is transported to, or maintained in, a location within a non-motile cilium.
Identifier: GO:0097500
Parent terms: is a protein localization to non-motile cilium; is a protein localization to ciliary membrane
